# mating behavior

Organism: Mus musculus
Source: miEAA, miRPathDB GO Biological process mature

microRNAs (3):
- mmu-miR-503-5p
- mmu-miR-2861
- mmu-miR-664-3p
